Organism: Caenorhabditis elegans
Source: WormBase phenotype annotations

Genes whose perturbation gives this phenotype (29):
- mes-2 (Histone-lysine N-methyltransferase mes-2): (RNAi) WBPaper00040176
- hcf-1 (Host cell factor homolog hcf-1): (RNAi) WBPaper00040306
- set-4 (Histone-lysine N-methyltransferase Suv4-20): (allele) WBPaper00048953; (allele) WBPaper00050801; (RNAi) WBPaper00040843
- mes-4 (Histone-lysine N-methyltransferase mes-4): (RNAi) WBPaper00041688
- anr-1 (ncRNA): (RNAi) WBPaper00040843
- set-30 (MYND-type domain-containing protein): (allele) WBPaper00045092
- set-25 (Histone-lysine N-methyltransferase set-25): (allele) WBPaper00050412
- set-16 (PHD-type domain-containing protein): (RNAi) WBPaper00040306
- set-17 (Histone-lysine N-methyltransferase set-17): (allele) WBPaper00045092
- met-1 (Histone-lysine N-methyltransferase): (allele) WBPaper00040969; (RNAi) WBPaper00040176
- set-1 (Histone-lysine N-methyltransferase set-1;SET domain-containing protein): (allele) WBPaper00048953; (RNAi) WBPaper00040843
- pie-1 (Pharynx and intestine in excess protein 1): (allele) WBPaper00038409
- sin-3 (Paired amphipathic helix protein sin-3): (RNAi) WBPaper00040176
- dpy-21 (Lysine-specific demethylase 9): (allele) WBPaper00048953
- rbbp-5 (Retinoblastoma-binding protein homolog 5): (allele) WBPaper00038409
- utx-1 (JmjC domain-containing protein): (RNAi) WBPaper00041072
- met-2 (Histone-lysine N-methyltransferase met-2): (allele) WBPaper00050412; (RNAi) WBPaper00040176; (RNAi) WBPaper00040569
- set-19 (SET domain-containing protein): (allele) WBPaper00064543
- rbr-2 (Lysine-specific demethylase rbr-2): (allele) WBPaper00038409; (RNAi) WBPaper00029134
- ash-2 (B30.2/SPRY domain-containing protein;Set1/Ash2 histone methyltransferase complex subunit ash-2): (allele) WBPaper00038409; (RNAi) WBPaper00040327; (RNAi) WBPaper00040306; 1 more
- ego-1 (RNA-directed RNA polymerase): (RNAi) WBPaper00040569
- wdr-5.1 (WD repeat-containing protein wdr-5.1): (allele) WBPaper00038409; (RNAi) WBPaper00040327
- jmjd-1.2 (JmjC domain-containing protein;Lysine-specific demethylase 7 homolog): (allele) WBPaper00036110; (RNAi) WBPaper00036110
- set-2 (Histone-lysine N-methyltransferase set-2): (allele) WBPaper00038409; (RNAi) WBPaper00040306
- dpy-30 (Dosage compensation protein dpy-30): (RNAi) WBPaper00040306; (RNAi) WBPaper00038180
- lin-65 (ML domain-containing protein;RING-type domain-containing protein;uncharacterized protein): (allele) WBPaper00050412
- mrg-1 (Mortality factor related protein 1): (allele) WBPaper00040569
- xnd-1 (X chromosome NonDisjunction factor): (allele) WBPaper00048566
- ubc-20 (UBC core domain-containing protein): (RNAi) WBPaper00059681

Further genes annotated to more specific terms (2):
- jhdm-1 (JmjC domain-containing histone demethylation protein 1)
- spr-5 (Lysine-specific histone demethylase 1)

Phenotype: histone methylation variant
The pattern or state of methyl modifications of histone varies from that of controls.
Identifier: WBPhenotype:0002078
Parent terms: is a protein methylation variant
Child terms with annotated genes: transgenerational accumulation of histone methylation (4)
